Gene list: Mouse 122 DG
Species: Mus musculus
Database: Enrichr library Allen Brain Atlas 10x scRNA 2021
Set type: marker genes of a cell type
Resource: https://portal.brain-map.org/

Up-regulated or higher (88):
- Actb (actin, beta)
- Ahcyl2 (S-adenosylhomocysteine hydrolase-like 2)
- Ankrd13a (ankyrin repeat domain 13a)
- Arhgef25 (Rho guanine nucleotide exchange factor 25)
- Arl5b (ADP-ribosylation factor-like 5B)
- Btbd3 (BTB domain containing 3)
- Ccnl1 (cyclin L1)
- Cdk11b (cyclin dependent kinase 11B)
- Cop1 (COP1, E3 ubiquitin ligase)
- Dmxl1 (Dmx-like 1)
- Dnajb5 (DnaJ heat shock protein family (Hsp40) member B5)
- Dnajc1 (DnaJ heat shock protein family (Hsp40) member C1)
- Dock10 (dedicator of cytokinesis 10)
- Eml4 (echinoderm microtubule associated protein like 4)
- Epha10 (Eph receptor A10)
- Epha7 (Eph receptor A7)
- Erf (Ets2 repressor factor)
- Etv3 (ets variant 3)
- Fbxo33 (F-box protein 33)
- Fndc9 (fibronectin type III domain containing 9)
- Fosl2 (fos-like antigen 2)
- Fth1 (ferritin heavy polypeptide 1)
- Gadd45g (growth arrest and DNA-damage-inducible 45 gamma)
- Gm20642 (predicted gene 20642)
- Gm26916
- Gm28376
- Gm42439
- GM47283
- Gpr19 (G protein-coupled receptor 19)
- Hectd2 (HECT domain E3 ubiquitin protein ligase 2)
- Hnrnpdl (heterogeneous nuclear ribonucleoprotein D-like)
- Htr4 (5 hydroxytryptamine (serotonin) receptor 4)
- Ifrd1 (interferon-related developmental regulator 1)
- Ippk (inositol 1,3,4,5,6-pentakisphosphate 2-kinase)
- Jmjd1c (jumonji domain containing 1C)
- Jph1 (junctophilin 1)
- Jun (Jun proto-oncogene, AP-1 transcription factor subunit)
- Junb (jun B proto-oncogene, AP-1 transcription factor subunit)
- Kansl1l (KAT8 regulatory NSL complex subunit 1-like)
- Kcnj2 (potassium inwardly-rectifying channel, subfamily J, member 2)
- Kcnj6 (potassium inwardly-rectifying channel, subfamily J, member 6)
- Kcnrg (potassium channel regulator)
- Kdm6b (KDM1 lysine (K)-specific demethylase 6B)
- Kdm7a (lysine (K)-specific demethylase 7A)
- Kri1 (KRI1 homolog)
- Lmo7 (LIM domain only 7)
- Maml2 (mastermind like transcriptional coactivator 2)
- Maml3 (mastermind like transcriptional coactivator 3)
- Mcu (mitochondrial calcium uniporter)
- Mt1 (metallothionein 1)
- Nab2 (Ngfi-A binding protein 2)
- Noct (nocturnin)
- Arc (activity regulated cytoskeletal-associated protein)
- Pabpc1 (poly(A) binding protein, cytoplasmic 1)
- Pak6 (p21 (RAC1) activated kinase 6)
- Pcdh8 (protocadherin 8)
- Pdzd2 (PDZ domain containing 2)
- Per2 (period circadian clock 2)
- Pitpnm2 (phosphatidylinositol transfer protein, membrane-associated 2)
- Plekha2 (pleckstrin homology domain containing A2)
- Plekhg5 (pleckstrin homology and RhoGEF domain containing G5)
- Pmepa1 (prostate transmembrane protein, androgen induced 1)
- Ppp1r16b (protein phosphatase 1, regulatory subunit 16B)
- Prpf38b (PRP38 pre-mRNA processing factor 38 (yeast) domain containing B)
- Ranbp2 (RAN binding protein 2)
- Rfx3 (regulatory factor X, 3 (influences HLA class II expression))
- Rnf19a (ring finger protein 19A)
- Rogdi (rogdi homolog)
- Sf3b1 (splicing factor 3b, subunit 1)
- Sgk1 (serum/glucocorticoid regulated kinase 1)
- Sipa1l3 (signal-induced proliferation-associated 1 like 3)
- Ski (ski proto-oncogene)
- Skil (SKI-like proto-oncogene)
- Slc16a10 (solute carrier family 16 (monocarboxylic acid transporters), member 10)
- Slc4a4 (solute carrier family 4 (anion exchanger), member 4)
- Slc6a6 (solute carrier family 6 (neurotransmitter transporter, taurine), member 6)
- Spindoc (spindlin interactor and repressor of chromatin binding)
- Syncrip (synaptotagmin binding, cytoplasmic RNA interacting protein)
- Tamalin (trafficking regulator and scaffold protein tamalin)
- Tet3 (tet methylcytosine dioxygenase 3)
- Tiparp (TCDD-inducible poly(ADP-ribose) polymerase)
- Tra2b (transformer 2 beta)
- Trpm3 (transient receptor potential cation channel, subfamily M, member 3)
- Tsc22d2 (TSC22 domain family, member 2)
- Usp2 (ubiquitin specific peptidase 2)
- Wipf3 (WAS/WASL interacting protein family, member 3)
- Zbtb20 (zinc finger and BTB domain containing 20)
- Zfp948 (zinc finger protein 948)

Down-regulated or lower (373):
Mrpl27, Trim32, Pfdn5, Coa3, Zdhhc17, Hspa4l, Taf1c, Syt4, Tmem151a, Fabp3, Cntnap2, Ggps1, Spcs2, Habp4, Plekhb2, Dpm2, Hnrnpa1, Rnf227, Mdh1, Myo5a, Mtcl3, Oaz2, Rpl34, Vti1b, Syngr1,
Cplx1, Ufc1, Arhgap26, Zfp532, Rbfox2, Fis1, Nav1, Sv2a, Ids, Astn1, Csrnp3, Kmt2a, Polr2m, Pak1, A230057D06Rik, Herc1, Gng3, Necap1, Tmod2, Rab14, Stmn1, Kifap3, Slc25a12, Wnk3, Gm43713,
Cpeb3, Ap1s1, Bend6, Nap1l5, Cds2, Iscu, Slc8a1, Dync1i1, Bptf, Gm9493, Rps9, Cd47, Copg1, Lmbrd1, Spin1, Khdrbs3, Hnrnph3, Cend1, Pcyt2, Arl2bp, Nrsn1, Rprd2, Eif3e, Dst, Cadm3,
Stag2, Add1, Rps18-ps5, Sel1l, Tubb4a, Npepps, Smim13, Thrb, Rps11, 2210408I21Rik, Sumf1, Fmn2, Anapc11, Impact, Apc, Rnf220, Dnm1, Mtif2, Emc10, Taok3, Bcl11a, Kidins220, Hdgfl3, Srcin1, Csnk1e,
Pde1a, Ogfrl1, Tia1, Ulk2, Pgam1, Dnajc6, Ankrd12, Map7d2, Gnai1, Atp6v1g1, Nsg1, Ralgapb, Pak3, Pianp, Zfp329, Gpatch8, Helz, Ap4s1, Ksr2, Slc12a5, Atp6ap1, Spock2, Igip, Araf, Polr2k,
Atp2b2, Rpl18, Septin7, Micu3, Aplp2, R3hdm2, Dzip3, Rsbn1, Atp9a, Vsnl1, Fut9, Bnip3l, Clip3, Nr2c2, Disp2, Cbarp, Sh3gl2, Enpp5, Nat8l, Chchd4, Ehmt1, Peg3, Tecr, Plekhm3, Krit1,
Slc38a1, Cfl2, Aktip, Rpl10a, Adam22, Zmym4, Ptpn4, Tpr, Atxn7l1, Tpi1, Hectd4, Septin8, Rnf24, Phactr3, Mzt1, Napg, Itfg1, Sult4a1, Ralbp1, Ctdspl2, Pdxp, Rab11fip2, Iqsec1, Rpl37a, Castor2,
Pclo, Dync1li2, Tusc2, Lrrc4b, Purg, Srrm3, Map2k4, Wdfy3, Tcp1, Kif21a, Nlgn2, Upp2, Fgf12, Sbf2, Rab11fip4, Hcn1, Lrrtm3, Ctsb, Dennd5b, Lpgat1, Golgb1, Tppp, Wdr7, Ccdc85b, Adar,
Ftx, Dmd, Tmx4, Arhgap32, Zmynd8, Mapk9, Dnm3, Rnf14, Eps15, Atp6ap2, Kcnq5, Rab3a, Clstn3, Naca, Lonrf2, Glrb, 1500011B03Rik, Pcmt1, Gm10036, Smc3, Eef1a2, Nenf, Chd8, Bicd1, Wnk2,
Cyrib, Tcf20, Naa20, Tjp1, B230209E15Rik, Hsp90aa1, Eif3h, Snx10, Golga4, Ckap5, Gria4, Reps2, Prkcz, Jakmip2, Sirpa, Reep1, Eef1g, Cdk5r1, Rabgap1, Clasp2, Prkar1b, St8sia3, Nudt19, Clstn1, Cbx5,
Trappc6b, Eif1b, Stau2, Tgoln1, Mga, Scamp5, Srpk2, Efr3a, Nedd4, Dnajb14, Snph, Kcnb1, Macf1, Ndufb5, Trappc9, 1700030F04Rik, Eml6, Fto, Pfdn2, Ttll7, Asic2, Rbm27, Tuba1b, Nalcn, Klc1,
9330159F19Rik, Thoc1, Gm10684, Spag9, Clpp, Gemin7, Reep5, Tomm5, Bmerb1, Pbx1, Snhg11, Tnrc6b, Btbd1, Rgs17, Amph, Timp2, Trim37, Gnao1, Kif2a, Tubb5, Gdi1, Tspyl4, Ablim1, Hecw1, Agbl4,
Abhd8, Anapc5, Serp2, Atp6v1c1, Rtl8a, Rab3c, Mtcl1, Smim48, Vdac1, Mcrip1, Gad1, Pdha1, Rpl11, Jakmip1, G3bp2, Hp1bp3, Dnaaf9, Bmyc, Dnm1l, Fam32a, Gdap1, Lsm1, Tsn, Rnf11, Rps4x,
Gm4131, Alkbh8, Mrps12, Rpl27-ps3, Rsbn1l, Raph1, Gon4l, Zcchc18, Scaf8, Rufy3, Tspan3, Ubr1, Guk1, Gm40271, Hint1, Rap1gds1, Ncoa7, Snrnp48, Cplane1, Ralgps1, Pigyl, Ogt, Hk1, Apbb1, Setx,
Zbtb7a, Rims2, Spaca7b, Aig1, Mien1, Atl1, Phf14, Lrp1, Mysm1, Arfgef3, Ptprn2, Pgrmc1, Scn2b, Cbx1, Uchl1, Mapre2, Arln, Hdgf, Tprg1l, Gnl3l, Scn1a, Stmn3, Ddah1
